Organism: Mus musculus
Source: Alliance of Genome Resources curated wild-type expression
Aspect: anatomical structure

Genes expressed here (2):
- Ostf1 (osteoclast stimulating factor 1): (TS22, knock-in reporter) PMID:28936620
- Bmp7 (bone morphogenetic protein 7): (TS22, RNA in situ) PMID:8799147

Structure: developing capillary of renal cortex
Identifier: EMAPA:28039
Parent terms: part of developing vasculature of renal cortex
